Organism: Homo sapiens
Source: TFLink, small-scale evidence

Targets (3):
- MDM2 (MDM2 proto-oncogene): inferred by curator [TRRUST]; PMID 15851483, 29087512
- CDKN1A (cyclin dependent kinase inhibitor 1A): inferred by curator [TRRUST]; PMID 15851483, 29087512
- BAX (BCL2 associated X, apoptosis regulator): inferred by curator [TRRUST]; PMID 15851483, 29087512

Transcription factor: MLLT10 (MLLT10 histone lysine methyltransferase DOT1L cofactor)
